Organism: Mus musculus
Source: miEAA, miRTarBase mature

microRNAs (7):
- mmu-miR-124-3p
- mmu-miR-5107-5p
- mmu-miR-3473a
- mmu-miR-877-5p
- mmu-let-7b-5p
- mmu-miR-882
- mmu-miR-185-5p

microRNA set: Kctd12b
